Organism: Homo sapiens
Source: Enrichr library DSigDB
Set type: genes related to a drug: targets, kinase assay hits, perturbation signatures and literature links
Resource: http://tanlab.ucdenver.edu/DSigDB/DSigDBv1.0/

Genes (43):
- NFE2L2 (NFE2 like bZIP transcription factor 2)
- PPARG (peroxisome proliferator activated receptor gamma)
- HIF1A (hypoxia inducible factor 1 subunit alpha)
- NR0B2 (nuclear receptor subfamily 0 group B member 2)
- CYP3A4 (cytochrome P450 family 3 subfamily A member 4)
- ALOX5 (arachidonate 5-lipoxygenase)
- GMNN (geminin DNA replication inhibitor)
- FABP1 (fatty acid binding protein 1)
- NUPR1 (nuclear protein 1, transcriptional regulator)
- SLC2A3 (solute carrier family 2 member 3)
- PPARD (peroxisome proliferator activated receptor delta)
- ABCC2 (ATP binding cassette subfamily C member 2)
- INHBE (inhibin subunit beta E)
- AR (androgen receptor)
- CYP2C9 (cytochrome P450 family 2 subfamily C member 9)
- CASP3 (caspase 3)
- HRH1 (histamine receptor H1)
- TAGLN (transgelin)
- CASP7 (caspase 7)
- ABCB1 (ATP binding cassette subfamily B member 1)
- LSS (lanosterol synthase)
- MAPK1 (mitogen-activated protein kinase 1)
- CYP2D6 (cytochrome P450 family 2 subfamily D member 6 (gene/pseudogene))
- SERPINA3 (serpin family A member 3)
- AP1S1 (adaptor related protein complex 1 subunit sigma 1)
- ASNS (asparagine synthetase (glutamine-hydrolyzing))
- KCNH2 (potassium voltage-gated channel subfamily H member 2)
- CASP9 (caspase 9)
- ABCB11 (ATP binding cassette subfamily B member 11)
- TDP1 (tyrosyl-DNA phosphodiesterase 1)
- CYP2C8 (cytochrome P450 family 2 subfamily C member 8)
- CYP2C19 (cytochrome P450 family 2 subfamily C member 19)
- ESR1 (estrogen receptor 1)
- DRD3 (dopamine receptor D3)
- TSHR (thyroid stimulating hormone receptor)
- HPN (hepsin)
- ABCC1 (ATP binding cassette subfamily C member 1 (ABCC1 blood group))
- GDPD3 (glycerophosphodiester phosphodiesterase domain containing 3)
- CACNA1H (calcium voltage-gated channel subunit alpha1 H)
- PHOSPHO1 (phosphoethanolamine/phosphocholine phosphatase 1)
- NPSR1 (neuropeptide S receptor 1)
- RPS6 (ribosomal protein S6)
- CASP8 (caspase 8)

Set: loratadine CTD 00007174
